# protein-DNA complex assembly (GO:0065004)

Organism: Caenorhabditis elegans
Source: WormEnrichr library GO Biological Process GeneRIF Predicted zscore
Set type: genes predicted for the term from their co-expression with genes already linked to it

Genes (200):
act-2, aly-2, aly-3, ani-1, ari-1.2, ari-1.4, aspm-1, attf-2, B0001.8, B0205.1, B0205.9, bath-42, bmk-1, brf-1, bub-3, C01G6.3, C02B10.4, C08F8.3, C36B1.14, C47E8.4, C50B6.3, capg-2, ccep-97, cdc-5L, cdk-1,
cdl-1, cec-5, ced-9, ceh-83, cfp-1, citk-1, citk-2, crn-1, ctf-4, cyb-1, cyk-4, D2030.8, ddx-17, dnj-11, dnj-23, dnsn-1, dpl-1, drsh-1, dscc-1, dsh-2, dut-1, efl-1, emb-5, ergo-1, erh-2,
eri-1, eri-5, F09G2.8, F10E9.3, F12F6.1, F13A7.14, F26A1.1, F40F8.11, F41G3.6, F54D5.5, F56F11.4, flh-1, fzy-1, gad-1, gfl-1, gon-4, grp-1, gtf-2E1, hcf-1, hcp-1, hcp-6, hda-3, hel-1, him-1, him-10,
him-17, hira-1, hrpf-2, hsr-9, htz-1, icp-1, ifet-1, isw-1, jhdm-1, K05C4.7, kbp-2, kle-2, knl-1, lex-1, lin-35, lin-53, lin-54, lin-65, lmn-1, lsd-1, mbtr-1, mcm-10, mcm-2, mcm-3, mcm-4,
mcm-5, mcm-6, mcm-7, mdf-2, meg-4, mei-1, mes-4, mis-12, mrg-1, nasp-2, ndc-80, npp-10, npp-18, npp-19, npp-2, npp-21, npp-23, npp-5, npp-8, orc-3, orc-4, orc-5, parp-2, pbrm-1, pcmd-1,
pcn-1, penr-1, phf-10, pig-1, plk-1, pola-1, pold-1, pold-2, pole-1, pri-1, prp-19, R05H5.3, R11H6.5, rad-51, rae-1, ran-1, rfc-1, rfc-3, rif-1.1, rnh-2, rnr-1, rpa-1, rpa-2, rpb-3, rtfo-1,
sas-6, scc-1, sdc-1, set-1, set-21, set-22, set-24, sftb-1, skp-1, smc-3, smrd-1, sna-2, snpc-4, spat-1, spt-16, srrt-1, ssup-72, sut-6, swsn-2.2, swsn-4, swsn-6, swsn-7, swsn-9, syf-3, T07F8.4,
T19H12.2, T22C1.1, tba-1, tba-2, tbb-1, tdp-1, tim-1, toe-2, top-2, tost-1, tsp-12, ubq-1, ubr-5, ulp-2, unc-59, ung-1, vrk-1, wapl-1, wdr-5.1, Y106G6H.6, Y119C1A.1, Y37E11AL.3, zen-4, zipt-2.4, zyg-12
